Organism: Saccharomyces cerevisiae S288C
Source: Saccharomyces Genome Database phenotype annotations

Genes whose perturbation gives this phenotype (1):
- GDH1 (glutamate dehydrogenase (NADP(+)) GDH1): null, classical genetics, glucose carbon source PMID:11562373

Phenotype: chemical compound accumulation: increased (2-oxoglutaric acid)
Parent terms: is a chemical compound accumulation: increased
